Organism: Homo sapiens
Source: miEAA, GO Annotations indirect mature

microRNAs (79):
- hsa-miR-1182
- hsa-miR-1208
- hsa-miR-124-3p
- hsa-miR-1249-5p
- hsa-miR-1289
- hsa-miR-1295b-5p
- hsa-miR-1303
- hsa-miR-1304-3p
- hsa-miR-1305
- hsa-miR-1343-5p
- hsa-miR-135a-5p
- hsa-miR-135b-5p
- hsa-miR-181d-3p
- hsa-miR-1912-3p
- hsa-miR-1915-3p
- hsa-miR-192-5p
- hsa-miR-193a-5p
- hsa-miR-215-5p
- hsa-miR-3126-5p
- hsa-miR-3135b
- hsa-miR-3150a-3p
- hsa-miR-3158-5p
- hsa-miR-3174
- hsa-miR-3175
- hsa-miR-3179
- hsa-miR-3198
- hsa-miR-3202
- hsa-miR-335-5p
- hsa-miR-3612
- hsa-miR-3663-3p
- hsa-miR-367-5p
- hsa-miR-3976
- hsa-miR-4294
- hsa-miR-4309
- hsa-miR-431-5p
- hsa-miR-4423-5p
- hsa-miR-4446-3p
- hsa-miR-4656
- hsa-miR-4667-5p
- hsa-miR-4695-5p
- hsa-miR-4700-5p
- hsa-miR-4721
- hsa-miR-4740-3p
- hsa-miR-4747-5p
- hsa-miR-4802-5p
- hsa-miR-483-5p
- hsa-miR-500b-3p
- hsa-miR-5196-5p
- hsa-miR-558
- hsa-miR-5586-3p
- hsa-miR-627-3p
- hsa-miR-650
- hsa-miR-6501-5p
- hsa-miR-6515-5p
- hsa-miR-6722-5p
- hsa-miR-6758-5p
- hsa-miR-6760-3p
- hsa-miR-6761-5p
- hsa-miR-6763-5p
- hsa-miR-6764-5p
- hsa-miR-6797-5p
- hsa-miR-6825-5p
- hsa-miR-6852-5p
- hsa-miR-6856-5p
- hsa-miR-6864-5p
- hsa-miR-6869-5p
- hsa-miR-6873-5p
- hsa-miR-6875-5p
- hsa-miR-6882-5p
- hsa-miR-7106-5p
- hsa-miR-7107-5p
- hsa-miR-744-3p
- hsa-miR-759
- hsa-miR-765
- hsa-miR-7845-5p
- hsa-miR-7851-3p
- hsa-miR-8089
- hsa-miR-924
- hsa-miR-939-5p

microRNA set: apolipoprotein receptor binding (GO:0034190)
